negative regulation of antigen processing and presentation of peptide or polysaccharide antigen via MHC class II
Rattus norvegicus, Gene Ontology annotations

Any process that stops, prevents, or reduces the frequency, rate, or extent of antigen processing and presentation of antigen (peptide or polysaccharide) via MHC class II.

Identifier: GO:0002581
Synonyms: down regulation of antigen processing and presentation of peptide or polysaccharide antigen via MHC class II; down-regulation of antigen processing and presentation of peptide or polysaccharide antigen via MHC class II; downregulation of antigen processing and presentation of peptide or polysaccharide antigen via MHC class II; negative regulation of peptide or polysaccharide antigen processing and presentation via MHC class II
Parent terms: is a negative regulation of antigen processing and presentation; is a regulation of antigen processing and presentation of peptide or polysaccharide antigen via MHC class II
Regulates: negatively regulates antigen processing and presentation of peptide or polysaccharide antigen via MHC class II
Child terms with annotated genes: negative regulation of antigen processing and presentation of peptide antigen via MHC class II (2)
Aspect: biological process
Evidence codes: IEA electronic annotation; ISO sequence orthology

Genes annotated directly (1):
- Thbs1 (thrombospondin 1): involved in, IEA; ISO

Further genes annotated to more specific terms (2):
RT1-DOa, RT1-DOb
